Organism: Homo sapiens
Source: miEAA, miRPathDB Reactome mature

microRNAs (5):
hsa-miR-140-5p, hsa-miR-7109-3p, hsa-miR-152-3p, hsa-miR-433-3p, hsa-miR-4643

microRNA set: FGFR3 mutant receptor activation
